# snRNA binding

Organism: Xenopus tropicalis
Source: Gene Ontology annotations
Aspect: molecular function
Evidence codes: IBA biological aspect of ancestor; IEA electronic annotation; ISS sequence or structural similarity

Binding to a small nuclear RNA (snRNA).

Genes annotated directly (5):
- ncbp2 (nuclear cap binding protein subunit 2): enables, ISS
- hexim1 (hexamethylene bis-acetamide inducible 1): enables, IEA
- toe1 (target of EGR1, exonuclease): enables, IBA
- snrnp35 (small nuclear ribonucleoprotein U11/U12 subunit 35): enables, IBA
- mepce (methylphosphate capping enzyme): enables, IBA

Further genes annotated to more specific terms (17):
- coil (coilin)
- eftud2 (elongation factor Tu GTP binding domain containing 2)
- larp7 (La ribonucleoprotein domain family member 7)
- lsm10 (LSM10, U7 small nuclear RNA associated)
- lsm11 (LSM11, U7 small nuclear RNA associated)
- lsm4 (LSM4 homolog, U6 small nuclear RNA and mRNA degradation associated)
- prpf31 (pre-mRNA processing factor 31)
- prpf4 (pre-mRNA splicing tri-snRNP complex factor PRPF4)
- prpf8 (pre-mRNA processing factor 8)
- rbm22 (RNA binding motif protein 22)
- rnpc3 (RNA binding region (RNP1, RRM) containing 3)
- sf3b3 (splicing factor 3b subunit 3)
- snrnp70 (small nuclear ribonucleoprotein, U1 70kDa subunit)
- snrpa (small nuclear ribonucleoprotein polypeptide A)
- snrpa1 (small nuclear ribonucleoprotein polypeptide A')
- snrpb2 (small nuclear ribonucleoprotein polypeptide B)
- snrpc (small nuclear ribonucleoprotein polypeptide C)

Identifier: GO:0017069
Synonyms: small nuclear RNA binding
Parent terms: is a RNA binding
Child terms with annotated genes: U6 snRNA binding (5); U1 snRNA binding (5); U2 snRNA binding (3); U4 snRNA binding (1); U4atac snRNA binding (1); U5 snRNA binding (2); U12 snRNA binding (1); U7 snRNA binding (2); 7SK snRNA binding (2)
